GO0007163 establishment or maintenance of cell polarity
Mus musculus, miEAA, miRWalk GO mature

microRNAs (22):
- mmu-miR-362-5p
- mmu-miR-24-3p
- mmu-miR-7b-5p
- mmu-miR-1a-3p
- mmu-miR-124-3p
- mmu-miR-541-5p
- mmu-miR-136-5p
- mmu-miR-30e-5p
- mmu-miR-297a-5p
- mmu-miR-15a-5p
- mmu-miR-340-5p
- mmu-miR-181a-5p
- mmu-miR-425-5p
- mmu-miR-758-3p
- mmu-miR-26a-5p
- mmu-miR-17-5p
- mmu-miR-133a-3p
- mmu-miR-324-3p
- mmu-miR-301b-3p
- mmu-miR-149-5p
- mmu-miR-223-3p
- mmu-miR-34b-5p
